Organism: Homo sapiens
Source: Harmonizome dataset InterPro Predicted Protein Domain Annotations
Set type: protein domain
Association: protein-protein domain associations by sequence similarity to domain signatures
Measurement: association by computational motif search

Genes (17):
CGN, CGNL1, MYH1, MYH10, MYH11, MYH13, MYH14, MYH15, MYH2, MYH3, MYH4, MYH6, MYH7, MYH7B, MYH8, MYH9, MYO18A

Set: Myosin tail
Link: https://www.ebi.ac.uk/interpro/entry/IPR002928
